Organism: Homo sapiens
Source: miEAA, miRPathDB GO Biological process mature

microRNAs (10):
hsa-miR-125a-5p, hsa-miR-148a-3p, hsa-miR-152-3p, hsa-miR-200c-3p, hsa-miR-203a-5p, hsa-miR-4678, hsa-miR-505-5p, hsa-miR-515-3p, hsa-miR-5701, hsa-miR-663a

microRNA set: mitotic cell cycle arrest
